Organism: Homo sapiens
Source: miEAA, HMDD precursor

microRNAs (11):
- hsa-mir-101-1
- hsa-mir-101-2
- hsa-mir-122
- hsa-mir-18a
- hsa-mir-203a
- hsa-mir-208a
- hsa-mir-21
- hsa-mir-25
- hsa-mir-29a
- hsa-mir-433
- hsa-mir-98

microRNA set: Endomyocardial Fibrosis
